Cell type: Ciliated cells, Epithelium
Species: Mus musculus
Database: singleCellBase
Papers: A revised airway epithelial hierarchy includes CFTR-expressing ionocytes
Tissue: Epithelium

Markers, PMID 30069044 (1):
- Cdhr3 (cadherin-related family member 3)
